Organism: Escherichia coli K-12
Source: Gene Ontology annotations
Aspect: biological process
Evidence codes: IBA biological aspect of ancestor; IDA direct assay

Genes annotated directly (4):
- nlpA (lipoprotein-28): involved in, IBA
- metQ (L-methionine/D-methionine ABC transporter membrane anchored binding protein): involved in, IDA PMID:30352853; IBA
- metI (L-methionine/D-methionine ABC transporter membrane subunit): involved in, IDA PMID:30352853
- metN (L-methionine/D-methionine ABC transporter ATP binding subunit): involved in, IDA PMID:30352853

Complexes and other annotated entities (1):
- Methionine ABC transporter complex: involved in, IDA PMID:30352853

GO term: methionine import across plasma membrane
The directed movement of methionine from outside of a cell, across the plasma membrane and into the cytosol.
Identifier: GO:1903692
Synonyms: methionine import into cell
Parent terms: is a methionine transport; is a amino acid import across plasma membrane; is a carboxylic acid transmembrane transport
